microfibril binding
Canis lupus familiaris, Gene Ontology annotations

Binding to a microfibril, any small fibril occurring in biological material.

Identifier: GO:0050436
Parent terms: is a extracellular matrix binding
Aspect: molecular function
Evidence codes: IBA biological aspect of ancestor; IEA electronic annotation

Genes annotated directly (4):
- ADAMTSL2 (ADAMTS like 2): enables, IEA
- LTBP1 (latent transforming growth factor beta binding protein 1): enables, IBA; IEA
- LTBP2 (latent transforming growth factor beta binding protein 2): enables, IBA
- VWA1 (von Willebrand factor A domain containing 1): enables, IEA
